Organism: Mus musculus
Source: Mouse Genome Informatics, Mammalian Phenotype annotations of single-gene genotypes

Genes whose perturbation gives this phenotype (42):
- Atmin (ATM interactor): Atmin<gpg6>/Atmin<gpg6> PMID:19235720; Atmin<gpg6>/Atmin<gpg6> PMID:25294941; Atmin<m1H>/Atmin<m1H> PMID:25294941; 1 more
- B9d2 (B9 protein domain 2): B9d2<tm1a(EUCOMM)Wtsi>/B9d2<tm1a(EUCOMM)Wtsi>
- Lama5 (laminin, alpha 5): Lama5<b2b2966.1Clo>/Lama5<b2b2966.1Clo>
- Ccdc39 (coiled-coil domain containing 39): Ccdc39<b2b1735Clo>/Ccdc39<b2b1735Clo>; Ccdc39<b2b2025.1Clo>/Ccdc39<b2b2025.1Clo>
- Invs (inversin): Invs<inv>/Invs<inv> PMID:9664638; Invs<inv>/Invs<inv> PMID:16325766
- b2b2966Clo: b2b2966Clo/b2b2966Clo
- Ift25 (intraflagellar transport 25): Ift25<tm1a(EUCOMM)Wtsi>/Ift25<tm1a(EUCOMM)Wtsi> PMID:22595669; Ift25<tm1b(EUCOMM)Wtsi>/Ift25<tm1b(EUCOMM)Wtsi> PMID:22595669
- Rpgrip1l (Rpgrip1-like): Rpgrip1l<tm1Urt>/Rpgrip1l<tm1Urt> PMID:17553904; Rpgrip1l<tm1a(EUCOMM)Wtsi>/Rpgrip1l<tm1a(EUCOMM)Wtsi>
- Dand5 (DAN domain family member 5, BMP antagonist): Dand5<tm1Belo>/Dand5<tm1Belo> PMID:15466485
- lrm2: lrm2/lrm2 PMID:19235720
- Pcsk6 (proprotein convertase subtilisin/kexin type 6): Pcsk6<tm1Rob>/Pcsk6<tm1Rob> PMID:10809672
- Tbc1d32 (TBC1 domain family, member 32): Tbc1d32<b2b2284Clo>/Tbc1d32<b2b2284Clo>
- Daw1 (dynein assembly factor with WDR repeat domains 1): Daw1<b2b1116Clo>/Daw1<b2b1116Clo>; Daw1<b2b1584Clo>/Daw1<b2b1584Clo>
- Dynll1 (dynein light chain LC8-type 1): Dynll1<Gt(EUCE0287d04)Hmgu>/Dynll1<Gt(EUCE0287d04)Hmgu> PMID:25294941
- Dnah5 (dynein, axonemal, heavy chain 5): Dnah5<hlb612>/Dnah5<hlb612> PMID:18037990; Dnah5<b2b1154Clo>/Dnah5<b2b1154Clo>; Dnah5<b2b2395Clo>/Dnah5<b2b2395Clo>; 1 more
- Ccdc40 (coiled-coil domain containing 40): Ccdc40<lnks>/Ccdc40<lnks> PMID:21131974
- Lefty1 (left right determination factor 1): Lefty1<tm1Hmd>/Lefty1<tm1Hmd> PMID:9708731; Lefty1<tm1Sla>/Lefty1<tm1Sla> PMID:12431380
- b2b1146Clo: b2b1146Clo/b2b1146Clo
- Ift140 (intraflagellar transport 140): Ift140<b2b1283Clo>/Ift140<b2b1283Clo>
- Mks1 (MKS transition zone complex subunit 1): Mks1<tm1a(EUCOMM)Wtsi>/Mks1<tm1a(EUCOMM)Wtsi> PMID:23454480
- Pierce1 (piercer of microtubule wall 1): Pierce1<Gt(OST3440)Lex>/Pierce1<Gt(OST3440)Lex> PMID:27305836
- gpg4: gpg4/gpg4 PMID:19235720
- H13 (histocompatibility 13): H13<tm1b(KOMP)Wtsi>/H13<tm1b(KOMP)Wtsi>
- Cfap53 (cilia and flagella associated protein 53): Cfap53<em1(IMPC)Wtsi>/Cfap53<em1(IMPC)Wtsi>
- b2b386.1Clo: b2b386.1Clo/b2b386.1Clo
- Drc1 (dynein regulatory complex subunit 1): Drc1<b2b1654Clo>/Drc1<b2b1654Clo>
- b2b1519Clo: b2b1519Clo/b2b1519Clo
- Dnai1 (dynein axonemal intermediate chain 1): Dnai1<b2b1526Clo>/Dnai1<b2b1526Clo>
- b2b2025Clo: b2b2025Clo/b2b2025Clo
- Pkd2 (polycystin 2, transient receptor potential cation channel): Pkd2<lrm4>/Pkd2<lrm4> PMID:19235720
- Hhip (Hedgehog-interacting protein): Hhip<tm1Amc>/Hhip<tm1Amc> PMID:12569124
- Mgrn1 (mahogunin, ring finger 1): Mgrn1<md-nc>/Mgrn1<md-nc> PMID:17075880; Mgrn1<md-2J>/Mgrn1<md-2J> PMID:17075880
- Dnah11 (dynein, axonemal, heavy chain 11): Dnah11<tm1Ssp>/Dnah11<tm1Ssp> PMID:10556073; Dnah11<iv>/Dnah11<iv> PMID:2612382; Dnah11<lrm3>/Dnah11<lrm3> PMID:19235720; 3 more
- Mns1 (meiosis-specific nuclear structural protein 1): Mns1<tm1Jw>/Mns1<tm1Jw> PMID:22396656
- Ap1b1 (adaptor protein complex AP-1, beta 1 subunit): Ap1b1<b2b1660Clo>/Ap1b1<b2b1660Clo>
- b2b1456Clo: b2b1456Clo/b2b1456Clo
- Zic3 (zinc finger protein of the cerebellum 3): Zic3<tm1Bca>/Zic3<tm1Bca> PMID:11959836; Zic3<tm1Bca>/Y PMID:11959836; Zic3<tm1Bca>/Zic3<+> PMID:11959836
- Cyp2c23 (cytochrome P450, family 2, subfamily c, polypeptide 23): b2b386Clo/b2b386Clo
- gpg1: gpg1/gpg1 PMID:19235720
- b2b2350Clo: b2b2350Clo/b2b2350Clo
- b2b2059Clo: b2b2059Clo/b2b2059Clo
- Dnaaf3 (dynein, axonemal assembly factor 3): Dnaaf3<b2b1739Clo>/Dnaaf3<b2b1739Clo>

Phenotype: left pulmonary isomerism
anomaly in the asymmetry of the lung such that the lobes on both the left and right side have the morphology normally seen on the left side of the body
Identifier: MP:0003178
Parent terms: is a left-sided isomerism; is a abnormal right lung morphology; is a abnormal lung position or orientation
